# larval abdominal 8 nerve

Organism: Drosophila melanogaster
Source: Alliance of Genome Resources curated wild-type expression

Nerve of larval abdominal segment 8 that has features of both the intersegmental and segmental nerves of more anterior segments (Campos-Ortega and Hartenstein, 1997). This nerve has three roots, in a pattern corresponding the roots of the segmental and intersegmental nerves of A1-7 (Campos-Ortega and Hartenstein, 1997). Its proximal section is closely attached to the abdominal 9 nerve (Campos-Ortega and Hartenstein, 1997). It carries motor neurons that innervate the ventral longitudinal and lateral transverse muscles of A8, and sensory neurons innervating the spiracular hairs and the A8 sensilla (Campos-Ortega and Hartenstein, 1997).

Genes expressed here (1):
- ITP (Ion transport peptide): (larval stage, immunohistochemistry) PMID:18418898

Identifier: FBbt:00002606
Synonyms: embryonic/larval abdominal 8 nerve; nerve of a8
Parent terms: is a larval abdominal nerve; part of larval abdominal segment 8
